Carcinoma, Pancreatic Ductal
Homo sapiens, Harmonizome dataset DisGeNET Gene-Disease Associations

Link: https://www.disgenet.org/browser/0/1/0/C0887833
Set type: disease
Association: gene-disease associations curated from genetic association studies
Measurement: genetic association by data aggregation from genome-wide association and other genetic association studies

Genes (77):
MZB1, THBS1, ADGRE2, WIF1, PDX1, LCN2, TP53, MYC, KLF6, APP, NFE2L2, CDKN2A, VAV1, ACTN4, STAT3, MUC4, VEGFA, CTNNB1, HEY1, NOTCH3, ILF2, HRNR, S100B, JAG2, KRAS,
PSMA6, ADCYAP1R1, SMAD4, CLDN4, HES1, HDGF, TEAD1, STK11, ZNF185, BCL2, PSMG1, HSPA1A, HIF1A, CDH1, HEY2, CTNND1, PIN1, CFL1, BRCA2, NOTCH4, FGF2, MUC5AC, DTX1, MUC1, KLF4,
APEX1, DUSP2, VTCN1, TNF, UGP2, GLUL, DNMT1, EGFR, S100A1, ANGPT1, ARG2, FAS, IL1B, ADCYAP1, PDHX, HSPA1B, AGTR1, TFPI2, DTX4, MUC2, MSLN, JAG1, NDRG1, ADGRE5, PPARG,
ROR2, NOTCH1
